Organism: Homo sapiens
Source: Harmonizome dataset GO Biological Process Annotations 2023
Set type: biological process
Association: gene-biological process associations from curated gene annotations
Measurement: association by literature curation

Genes (26):
ABCB11, ABCD3, ACOT8, ACOX2, AKR1C4, AKR1D1, AMACR, BAAT, CYP27A1, CYP39A1, CYP46A1, CYP7A1, CYP7B1, CYP8B1, HSD17B10, HSD3B7, OSBP, OSBPL1A, OSBPL2, OSBPL3, OSBPL6, OSBPL7, OSBPL9, SCP2, SLC27A2,
SLC27A5

Gene set: bile acid biosynthetic process
The chemical reactions and pathways resulting in the formation of bile acids, any of a group of steroid carboxylic acids occurring in bile. (Gene Ontology, GO_0006699)
Link: http://amigo.geneontology.org/amigo/term/GO_0006699
